microRNA set: tumor of stomache downregulated
Species: Homo sapiens
Database: miEAA, Published Diseases mature

microRNAs (139):
- hsa-let-7a-3p
- hsa-let-7b-3p
- hsa-let-7d-5p
- hsa-miR-1-3p
- hsa-miR-100-3p
- hsa-miR-101-5p
- hsa-miR-106b-5p
- hsa-miR-1184
- hsa-miR-1197
- hsa-miR-122-3p
- hsa-miR-1253
- hsa-miR-1255a
- hsa-miR-1255b-5p
- hsa-miR-1261
- hsa-miR-1263
- hsa-miR-127-3p
- hsa-miR-127-5p
- hsa-miR-1271-5p
- hsa-miR-1272
- hsa-miR-1282
- hsa-miR-1286
- hsa-miR-1288-3p
- hsa-miR-129-1-3p
- hsa-miR-1291
- hsa-miR-1297
- hsa-miR-130b-3p
- hsa-miR-132-5p
- hsa-miR-1322
- hsa-miR-135b-5p
- hsa-miR-136-3p
- hsa-miR-138-1-3p
- hsa-miR-141-3p
- hsa-miR-144-5p
- hsa-miR-1471
- hsa-miR-147b-3p
- hsa-miR-151a-5p
- hsa-miR-153-3p
- hsa-miR-17-3p
- hsa-miR-17-5p
- hsa-miR-181a-5p
- hsa-miR-181c-5p
- hsa-miR-187-5p
- hsa-miR-18a-5p
- hsa-miR-18b-5p
- hsa-miR-191-3p
- hsa-miR-196a-3p
- hsa-miR-196b-5p
- hsa-miR-197-3p
- hsa-miR-199b-5p
- hsa-miR-208a-3p
- hsa-miR-210-3p
- hsa-miR-211-5p
- hsa-miR-217-5p
- hsa-miR-218-1-3p
- hsa-miR-219a-1-3p
- hsa-miR-219a-2-3p
- hsa-miR-24-2-5p
- hsa-miR-24-3p
- hsa-miR-28-5p
- hsa-miR-302a-5p
- hsa-miR-302b-3p
- hsa-miR-302e
- hsa-miR-31-5p
- hsa-miR-320a-3p
- hsa-miR-320b
- hsa-miR-320c
- hsa-miR-320d
- hsa-miR-323a-3p
- hsa-miR-324-3p
- hsa-miR-330-3p
- hsa-miR-337-3p
- hsa-miR-339-3p
- hsa-miR-339-5p
- hsa-miR-340-5p
- hsa-miR-342-3p
- hsa-miR-345-5p
- hsa-miR-34c-3p
- hsa-miR-361-5p
- hsa-miR-370-3p
- hsa-miR-372-3p
- hsa-miR-374a-3p
- hsa-miR-379-5p
- hsa-miR-380-5p
- hsa-miR-384
- hsa-miR-423-5p
- hsa-miR-424-3p
- hsa-miR-424-5p
- hsa-miR-425-5p
- hsa-miR-433-3p
- hsa-miR-454-5p
- hsa-miR-485-3p
- hsa-miR-487a-3p
- hsa-miR-488-5p
- hsa-miR-489-3p
- hsa-miR-493-5p
- hsa-miR-494-3p
- hsa-miR-495-3p
- hsa-miR-497-5p
- hsa-miR-499a-3p
- hsa-miR-502-5p
- hsa-miR-505-3p
- hsa-miR-505-5p
- hsa-miR-510-5p
- hsa-miR-512-3p
- hsa-miR-519c-3p
- hsa-miR-520d-3p
- hsa-miR-526b-5p
- hsa-miR-542-3p
- hsa-miR-542-5p
- hsa-miR-548a-3p
- hsa-miR-548c-3p
- hsa-miR-548g-3p
- hsa-miR-548m
- hsa-miR-548n
- hsa-miR-548o-3p
- hsa-miR-549a-3p
- hsa-miR-552-3p
- hsa-miR-556-5p
- hsa-miR-558
- hsa-miR-568
- hsa-miR-570-3p
- hsa-miR-572
- hsa-miR-580-3p
- hsa-miR-597-5p
- hsa-miR-603
- hsa-miR-620
- hsa-miR-631
- hsa-miR-634
- hsa-miR-652-3p
- hsa-miR-653-5p
- hsa-miR-654-3p
- hsa-miR-655-3p
- hsa-miR-662
- hsa-miR-767-5p
- hsa-miR-769-5p
- hsa-miR-888-5p
- hsa-miR-9-3p
- hsa-miR-921
- hsa-miR-922
